# protein/peptide accumulation: decreased (part 1 of 4)

Organism: Saccharomyces cerevisiae S288C
Source: Saccharomyces Genome Database phenotype annotations

Abundance of a specified peptide/protein; production to a certain level.

Genes whose perturbation gives this phenotype (666):
- RRP1: conditional, systematic mutation set, permissive temperature (23°C) PMID:25721128
- GID12: null, classical genetics PMID:35650207
- SPE1 (ornithine decarboxylase SPE1): null, classical genetics, reduced expression of Atg7p in the null mutant PMID:39117797; null, classical genetics, nitrogen starvation, nitrogen deprivation (fasting)-induced increase in the levels of Lia1p is absent the null mutant; re PMID:39117797; null, classical genetics, nitrogen starvation, reduced expression of Atg7p in the nitrogen starved null mutant, indicative of the importance of spe PMID:39117797
- RPD3: null, classical genetics, post-log phase (late in diauxic shift) PMID:23689130
- NUD1: conditional, classical genetics, elevated temperature (37°C) | alpha factor block release, Pds1p is degraded at 60-90 min but then remains at low levels; similar to MEN mutants PMID:11101520
- STM1: null, classical genetics, 80S ribosome concentration reduced from ∼18 μM in wt cells to ∼14 μM in the null mutant, without fur PMID:40315826
- CHP1: null, classical genetics PMID:38360885
- OPI11: null, classical genetics, reduced temperature (20°C), polysome profile indicates a defect in biogenesis of the large ribosomal subunit PMID:19806183; null, systematic mutation set PMID:25721128
- EGD1: null, classical genetics, reduced levels of Egd2p PMID:16926149
- AIM10 (putative proline--tRNA ligase AIM10): null, systematic mutation set, reduced expression of Arg8m, a synthetic Arg8p adapted to the mitochondrial genetic code and integra PMID:32904421
- THS1: conditional, classical genetics, elevated temperature (37°C), growth defect under heat stress due to destabilization of ThrRS; less severe than ths1-C268A PMID:37742077
- MDM38: null, classical genetics, translation of the COB mRNA is slightly decreased in mba1 or mdm38 single mutants but is severely de PMID:20427570; null, classical genetics, translation of the COX1 mRNA is normal in mba1 or mdm38 single mutants but is severely decreased in  PMID:20427570; null, systematic mutation set PMID:25721128
- CAX4: null, homozygous diploid, cannot be detected PMID:11452010
- MCA1: null, classical genetics, heat shock (42°C) PMID:23376483
- NOP12 (rRNA-processing protein NOP12): null, classical genetics PMID:18423200
- COA3: null, classical genetics PMID:19751518
- MTM1 (Mtm1p): null, systematic mutation set, reduced expression of Arg8m, a synthetic Arg8p adapted to the mitochondrial genetic code and integra PMID:32904421
- MRPL13: null, systematic mutation set, reduced expression of Arg8m, a synthetic Arg8p adapted to the mitochondrial genetic code and integra PMID:32904421
- HHT2: reduction of function, classical genetics PMID:18577595
- QCR6: null, systematic mutation set PMID:25721128
- ATG45: overexpression, classical genetics, nitrogen starvation, rapid increase in the degradation of Gsy2p, a glycogen synthase isoform induced after prolonged nitr PMID:38832010
- RTC6: null, classical genetics PMID:38493895; reduction of function, classical genetics PMID:38493895
- MSF1 (phenylalanine--tRNA ligase): null, systematic mutation set, reduced expression of Arg8m, a synthetic Arg8p adapted to the mitochondrial genetic code and integra PMID:32904421
- SSF1 (rRNA-binding ribosome biosynthesis protein): null, classical genetics PMID:18423200
- YPS7: null, systematic mutation set, reduced expression of Arg8m, a synthetic Arg8p adapted to the mitochondrial genetic code and integra PMID:32904421
- ASC1: null, classical genetics, elevated temperature (37°C), polysome profile indicates a defect in biogenesis of the large ribosomal subunit; defect is due to a PMID:19806183
- RQC1: overexpression, classical genetics, plasmid-based duplication of RQC1 results in a significant reduction in ubiquitin signal in aneuploi PMID:41248159
- RPL15A: repressible, classical genetics, polysome profile indicates a defect in biogenesis of the large ribosomal subunit PMID:19806183
- SSC1: conditional, systematic mutation set, permissive temperature (23°C) PMID:25721128
- PUF6: null, classical genetics, reduced temperature (20°C), polysome profile indicates a defect in biogenesis of the large ribosomal subunit PMID:19806183; null, systematic mutation set PMID:25721128
- NUP60: null, classical genetics, permissive temperature (30°C), reduction in the levels of Nfi1p in the nucleoplasm that corresponds with increased UBC4-dependent p PMID:40327319; null, classical genetics, permissive temperature (30°C), reduction in the levels of Siz1p in the nucleoplasm that corresponds with increased UBC4-dependent p PMID:40327319; null, classical genetics, permissive temperature (30°C), reduction in the levels of Ulp1p at the nuclear envelope corresponding with increased proteasomal de PMID:40327319
- RIM9: null, classical genetics, protein levels significantly reduced PMID:23019326; null, classical genetics, protein levels slightly reduced PMID:23019326
- MIA40: conditional, classical genetics, elevated temperature (37°C), reduced import into mitochondria PMID:19667201
- MAY24: null, classical genetics, high pressure (25MPa), reduction in the levels of the Bap2p leucine permease relative to wt after pressurization PMID:31797992; null, classical genetics, high pressure (25MPa), reduction in the levels of the Hip1p histidine permease relative to wt after pressurization PMID:31797992
- PTH1: null, systematic mutation set PMID:25721128
- TIM8: null, classical genetics PMID:10051608
- MET13: null, systematic mutation set PMID:25721128
- EMW1: conditional, classical genetics, permissive temperature (25°C), moderate loss of eEF2 (Eft1/2p) at both permissive and non-permissive temperatures; loss is greater  PMID:41806041
- RPC40: conditional, classical genetics, elevated temperature (37°C) PMID:3815519
- CSA1: null, classical genetics PMID:16361226
- FYV6 (Fyv6p): null, systematic mutation set, reduced expression of Arg8m, a synthetic Arg8p adapted to the mitochondrial genetic code and integra PMID:32904421
- YNL228W: null, classical genetics, decreased abundance of the Gag major capsid protein of retrotranposon Ty1 virus-like particles PMID:20498295
- OPY2: null, classical genetics, decreased levels of Flo11p PMID:22904036
- GPA2: null, classical genetics, glucose medium PMID:15520229
- IME4: null, homozygous diploid, meiosis, reduction in the levels of Mum2p and a slight increase in turnover rate during meiosis PMID:36930734; null, homozygous diploid, meiosis, significant reduction in the levels of Kar4p and a faster turnover during meiosis PMID:36930734; null, homozygous diploid, sporulation | meiosis, strong reduction in the levels of Kar4p relative to wt in meiotic cells PMID:37490041; 2 more
- RTS1: null, systematic mutation set, reduced expression of Arg8m, a synthetic Arg8p adapted to the mitochondrial genetic code and integra PMID:32904421
- NAT3 (peptide alpha-N-acetyltransferase complex B subunit NAT3): null, classical genetics, several proteins downregulated more than 3-fold including: Adh1p, Ura1p, Hsc82p, Hsp82p, Eft1p, Met6 PMID:15229224; null, classical genetics, significant reduction to ~60% of wt levels; reflected by a decrease in nascent Nma1p protein synthes PMID:32299909; null, classical genetics, significant reduction to ~60% of wt levels; reflected by a decrease in nascent Nma2p protein synthes PMID:32299909
- KRE33: repressible, classical genetics, polysome profile indicates a defect in biogenesis of the small ribosomal subunit PMID:19806183
- CSH1: null, classical genetics, steady-state levels reduced; ~ 40-60% PMID:22553352
- SNF8: null, systematic mutation set, reduced expression of Arg8m, a synthetic Arg8p adapted to the mitochondrial genetic code and integra PMID:32904421
- RRG1: null, systematic mutation set, reduced expression of Arg8m, a synthetic Arg8p adapted to the mitochondrial genetic code and integra PMID:32904421
- SAC3: null, classical genetics, reduced temperature (20°C), polysome profile indicates a defect in biogenesis of the small ribosomal subunit PMID:19806183
- RPO21: conditional, classical genetics, elevated temperature (38°C), RNA polymerase II core enzyme fails to assemble; similar results with rpb1-15, rpb1-18, and rpb1-19 PMID:1715023
- GRX5: null, classical genetics, mitochondrial expression of Rip1p is decreased PMID:29343425; null, systematic mutation set, reduced expression of Arg8m, a synthetic Arg8p adapted to the mitochondrial genetic code and integra PMID:32904421
- YPK1: null, classical genetics PMID:29352143
- DCR2: overexpression, classical genetics, reduces the half-life of Sic1p PMID:17673172
- UBP6: null, classical genetics, decreased levels of free ubiquitin PMID:30207830
- YHM2: null, classical genetics, levels of Cox13p, a subunit of complex IV, are reduced by 25% in mitochondrial from the null mutant PMID:38750837; null, classical genetics, levels of Cox2p, a subunit of complex IV, are reduced by 25% in mitochondrial from the null mutant PMID:38750837; null, classical genetics, levels of Qcr7p, a subunit of complex III, are reduced by ~13% in mitochondrial from the null mutant PMID:38750837; 5 more
- RIM101: null, classical genetics PMID:19633265; null, classical genetics, nitrogen starvation, partial block in the induction of Atg7p and Atg8p in response to nitrogen starvation PMID:25660547
- NBL1: conditional, classical genetics, elevated temperature (37°C) PMID:19158380
- GCN5 (histone acetyltransferase GCN5): null, classical genetics, decrease in Por1p abundance in an old vs a newly constructed null mutant PMID:35626719
- FMP25: null, classical genetics PMID:21168530
- MAK16: conditional, systematic mutation set, permissive temperature (23°C) PMID:25721128
- MHR1: null, systematic mutation set, reduced expression of Arg8m, a synthetic Arg8p adapted to the mitochondrial genetic code and integra PMID:32904421
- COX19: null, classical genetics PMID:19703468
- SNU13: conditional, systematic mutation set, permissive temperature (23°C) PMID:25721128
- RPS29A: null, classical genetics, polysome profile indicates a defect in biogenesis of the small ribosomal subunit (SSU) PMID:40884398; null, classical genetics, reduced levels of SSU component Rps26a/bp in the null mutant relative to wt PMID:40884398
- RPA12: null, classical genetics, elevated temperature (36°C) PMID:8417319
- VAM3: null, systematic mutation set, reduced expression of Arg8m, a synthetic Arg8p adapted to the mitochondrial genetic code and integra PMID:32904421
- TAF10: conditional, classical genetics, elevated temperature (37°C), decreased recruitment of RNA polymerase II to the RPS5 promoter PMID:12840001; conditional, classical genetics, elevated temperature (37°C), decreased recruitment of TBP to the RPS5 promoter PMID:12840001
- YDR114C: null, systematic mutation set, reduced expression of Arg8m, a synthetic Arg8p adapted to the mitochondrial genetic code and integra PMID:32904421
- RAS1: null, classical genetics, reduced expression of Uip4p in the null mutant PMID:41757620
- IPI3: conditional, classical genetics, elevated temperature (37°C), significant reduction in 60S ribosomal subunits, relative to 40S and appearance of half-mer polysome PMID:15528184
- EMI1: null, classical genetics PMID:19703468; null, systematic mutation set PMID:25721128
- NUG1: conditional, systematic mutation set, permissive temperature (23°C) PMID:25721128
- AIM32: null, classical genetics, decrease in the steady-state levels of small mitochondrial Tim proteins PMID:34461091; null, classical genetics, decreased abundance of Tim13p PMID:34461091; null, classical genetics, decreased abundance of Tim22p PMID:34461091; 3 more
- FAR1: null, classical genetics, alpha-factor PMID:12878605; null, classical genetics, glucose medium PMID:15520229
- PDI1: reduction of function, classical genetics, decreased steady-state levels of Htm1p and increased clearance in pulse-chase experiments PMID:21700223
- SHE2: null, classical genetics, significant reduction in expression levels of Clb2p in the null mutant PMID:41298462
- RPE1: null, systematic mutation set, reduced expression of Arg8m, a synthetic Arg8p adapted to the mitochondrial genetic code and integra PMID:32904421
- MZM1: null, classical genetics, Rip1p is not inserted into the cytochrome bc(1) complex and is unstable PMID:21807901
- AMN1: overexpression, classical genetics, Ace2p levels decrease as the level of Amn1p increases, in a background with a strong clumpy phenotyp PMID:30273335
- DAL81 (Dal81p): null, classical genetics PMID:16361226
- CBC2: null, systematic mutation set PMID:25721128
- FAS2: null, classical genetics, decreased stability PMID:1735446
- MSS4: conditional, classical genetics, elevated temperature (37°C) PMID:19477927
- PAB1: conditional, classical genetics, decrease in large polysomes, increase in smaller polysomes, monosomes and 60S ribosomal subunits; mo PMID:2673535
- MCM3: conditional, systematic mutation set, permissive temperature (23°C) PMID:25721128
- TAF4: conditional, classical genetics, elevated temperature (37°C), decreased recruitment of TBP to the RPS5 promoter PMID:12840001
- ALT1 (alanine transaminase ALT1): null, classical genetics, 2% glucose PMID:23527786; null, classical genetics, caloric restriction by glucose reduction (0.5%) PMID:23527786
- SUV3: null, systematic mutation set, reduced expression of Arg8m, a synthetic Arg8p adapted to the mitochondrial genetic code and integra PMID:32904421
- CDC6: repressible, classical genetics, alpha factor block release, reduction in the levels of Eco1p throughout the cell cycle, peaking 20 min after G1 release; indicat PMID:28918948
- MTQ2 (S-adenosylmethionine-dependent methyltransferase): overexpression, classical genetics PMID:22493060
- TAF6: conditional, classical genetics, elevated temperature (37°C), decreased recruitment of RNA polymerase II to the RPS5 promoter PMID:12840001; conditional, classical genetics, elevated temperature (37°C), decreased recruitment of TBP to the RPS5 promoter PMID:12840001
- ARD1: null, classical genetics PMID:17541948; null, classical genetics, nonfermentable carbon source, large reduction in levels of Nat1p PMID:26296886; null, classical genetics, nonfermentable carbon source, reduction in levels of Atg32p in glycerol grown cells where it is transiently elevated in wt cells PMID:26296886
- RSA4: overexpression, classical genetics, reduction in mature 60S ribosomal subunit, relative to 40S and the appearance of half-mer polysomes PMID:19737519
- PTA1 (RNA-processing protein PTA1): conditional, classical genetics, elevated temperature (37°C) PMID:19188448
- ULP1: reduction of function, classical genetics, reduction in the levels of Nfi1p (Siz2p) relative to wt in a ULP1 mutant with a deletion of both NPC PMID:40327319; reduction of function, classical genetics, reduction in the levels of Siz1p relative to wt in a ULP1 mutant with a deletion of both NPC binding PMID:40327319
- CBP4: null, systematic mutation set PMID:25721128
- TAF7: conditional, classical genetics, elevated temperature (37°C), decreased recruitment of RNA polymerase II to the RPS5 promoter PMID:12840001; conditional, classical genetics, elevated temperature (37°C), decreased recruitment of TBP to the RPS5 promoter PMID:12840001
- MND2 (Mnd2p): null, homozygous diploid, increased turnover of Sgo1p in meiosis; using a spo11 background to prevent checkpoint arrest due to PMID:15797380; null, homozygous diploid, meiotic prophase arrested, increased turnover of Pds1p in meiotic prophase; using an ndt80 null background to prevent prophase  PMID:15797380; null, classical genetics PMID:17459880; 2 more
- PSP2: null, systematic mutation set PMID:25721128
- HST1: null, classical genetics, significant decrease in the production of heterologously expressed Aspergillus oryzae α-amylase in t PMID:35508267
- CAK1: conditional, classical genetics, elevated temperature (37°C), decrease in Kin28 protein levels at nonpermissive temperatures PMID:9774652; conditional, classical genetics, elevated temperature (37°C), decrease in Kin28 protein levels at nonpermissive temperatures; similar but less pronounced defects  PMID:9774652; conditional, classical genetics, elevated temperature (37°C), decrease in Kin28 protein levels at nonpermissive temperatures; similar but less pronounced defect t PMID:9774652; 1 more
- SLX8: null, classical genetics, chromatin immunoprecipitation, decrease in chromatin-associated ubiquitylated proteins at specific ubiquitin hotspots in the genome PMID:31015336
- MCO6: null, classical genetics, non-fermentable carbon source | elevated temperature (39°C), reduction in the levels of Mdm10p at elevated temperature on non-fermentable glycerol-containing med PMID:38377000
- VPS13: null, classical genetics, decrease in the levels of full-length Ctr1p and increase in the levels of free GFP, indicative of in PMID:33668157
- ATP18: null, systematic mutation set PMID:25721128
- UBR1: overexpression, classical genetics, increased turnover rate of N-end rule based, short-lived substrates; similar results with Ub-Tyr-bet PMID:2209542; null, classical genetics PMID:16361226; overexpression, classical genetics, enhanced degradation of misfolded, cytoplasmically-localized (signal-sequence deleted), mutated carb PMID:20080635
- UGA4: null, classical genetics, 30% reduction in the levels of Ure2p in the null mutant relative to wt; reduced by ~80% in cells tre PMID:41801246
- RRI1: null, classical genetics, expression reduced by 40% relative to wt PMID:32077151
- SMT1: overexpression, classical genetics, decreased levels of Atp6p relative to wt PMID:35779633; overexpression, classical genetics, decreased levels of Atp8p relative to wt PMID:35779633
- SSA1: reduction of function, classical genetics, heat shock (39°C), abundance of Bck1p is Slt2p (Mpk1p) in response to heat shock is substantially lowered in the phosph PMID:41390490; reduction of function, classical genetics, heat shock (39°C), levels of the heat-inducible protein Hsp26p do not change in the phosphosite mutant exposed to 39˚C, PMID:41390490
- MRP10: null, classical genetics PMID:19703468
- UBP2: null, classical genetics PMID:23317502; null, classical genetics, reduced levels of HA-Fzo1p compared to wild-type PMID:31857350
- YDJ1: reduction of function, classical genetics, Rnr2p levels lower in cells where Ssa1p-Ydj1p interaction had been disrupted by ydj1-D36N mutation PMID:30452489
- EMC3: conditional, classical genetics, decreased levels of Fet3p that a may be due to improper folding and localization to membranes PMID:32494008; conditional, classical genetics, decreased levels of Mrh1p that a may be due to improper folding and localization to membranes PMID:32494008; null, classical genetics, decreased levels of Dip5p, a membrane protein and potential EMC client PMID:32494008; 10 more
- HDA1: null, classical genetics PMID:22579291
- SOM1: null, classical genetics PMID:19703468
- USA1: null, classical genetics, level of Der1p is greatly reduced PMID:20005842
- ESS1: conditional, systematic mutation set, permissive temperature (23°C) PMID:25721128
- TOP1: null, classical genetics, reduced temperature (20°C), polysome profile indicates a defect in biogenesis of the large ribosomal subunit PMID:19806183
- BIR1: conditional, classical genetics, elevated temperature (37°C), increased degradation of Pds1p, possibly due to disruption of the spindle assembly checkpoint PMID:22908045
- SLX9: null, classical genetics, polysome profile indicates a defect in biogenesis of the small ribosomal subunit PMID:19806183
- RHO5: null, classical genetics, reduced expression of proteins such as Anb1p and Pho11p PMID:40924759
- HSL1: overexpression, classical genetics, nocodazole treated, levels of Swe1p are decreased, as degradation is accelerated at the G2/M phase transition PMID:10490630
- TIF6: conditional, systematic mutation set, permissive temperature (23°C) PMID:25721128
- UBP3 (mRNA-binding ubiquitin-specific protease UBP3): null, classical genetics, steady state levels of Ktr3p are reduced, due to vacuolar mislocalization; 71% remains relative to w PMID:32673164; null, classical genetics, steady state levels of Mnn4p are reduced to 64% of wt levels in YEPD and 30% in SD media, due to vac PMID:32673164; null, classical genetics, steady state levels of Och1p are reduced to 44% of wt levels in SD media and 74% in YEPD, due to vac PMID:32673164
- INO2: null, systematic mutation set, reduced expression of Arg8m, a synthetic Arg8p adapted to the mitochondrial genetic code and integra PMID:32904421
- STP2: null, classical genetics PMID:16361226
- ELO2: null, classical genetics, steady-state levels reduced; ~ 40-60% PMID:22553352; null, classical genetics, α-factor (20μg/ml), no increase in the levels of Fus3p in the presence of α-factor (bar1 mutant background) as opposed t PMID:28745545
- CDC28: conditional, classical genetics, glucose-rich | elevated temperature (37°C), during recovery from cellular stress, wt cells display an 8-fold increase in Snf2p levels while the  PMID:33480968; conditional, classical genetics, nocodazole (12μg/ml), increased degradation of Clb2p in metaphase-arrested cells after inactivation of analog-sensitive Cd PMID:37690059
- HEK2: activation, classical genetics PMID:17588515; null, classical genetics PMID:18805955; overexpression, classical genetics PMID:18805955
- LEM3: null, systematic mutation set, reduced expression of Arg8m, a synthetic Arg8p adapted to the mitochondrial genetic code and integra PMID:32904421
- ARV1: null, classical genetics, nitrogen starvation, decreased accumulation of Atg8p, a marker of autophagic bodies, in the vacuole during nitrogen starv PMID:24586198; null, classical genetics, reduction in levels of Erg11p, due to a reduction in half-life from ~45 min to ~15 min PMID:32678853; null, classical genetics, reduction in levels of Erg1p PMID:32678853; 3 more
- SPF1: null, classical genetics, expression of Erg6p is strongly down-regulated PMID:30785834
- RHO4: null, systematic mutation set, reduced expression of Arg8m, a synthetic Arg8p adapted to the mitochondrial genetic code and integra PMID:32904421
- PDS5: conditional, classical genetics PMID:22912589
- RPL9B: null, systematic mutation set PMID:25721128
- PBR1: conditional, classical genetics, permissive temperature (26°C), significant reduction in the levels of Fks1p in the conditional mutant at 26°C, that are further red PMID:42441850
- SWI4 (SBF complex DNA-binding subunit SWI4): null, systematic mutation set PMID:19683497
- MDM20: null, classical genetics PMID:17541948
- EBP2: conditional, classical genetics, elevated temperature (37°C), accumulation of halfmer polysomes reflecting a subtle decrease in the quantity of free 60S subunits PMID:21822217; conditional, systematic mutation set, permissive temperature (23°C) PMID:25721128
- PHB1: repressible, classical genetics PMID:19221197
- INA17: null, classical genetics, decreased quantity of Ina22p in mutant mitochondria PMID:24942160
- COX5A: null, classical genetics, mild but noticeable decrease in the expression of Yap1p PMID:38416461
- CLB5: null, classical genetics, alpha-factor block release, levels increase 3- to 4-fold compared to 15-fold in wildtype PMID:11438663
- PUF3: null, classical genetics, raffinose, small reduction in Cox2p protein levels when grown on raffinose; suppressed by PUF3 deletion PMID:32317286; null, classical genetics, raffinose, small reduction in Cox3p protein levels when grown on raffinose; suppressed by PUF3 deletion PMID:32317286
- PXR1: null, classical genetics, steady-state levels strongly decreased and migrates faster as if truncated PMID:19927118
- SNR24: null, classical genetics, polysome profile indicates a defect in biogenesis of the large ribosomal subunit; deletion of the en PMID:19806183
- RPS0B: null, classical genetics, decreased levels of mature Ty1 Gag protein, while the unprocessed form accumulates PMID:20498295
- SNF3: activation, classical genetics, 2% galactose, glucose-independent degradation PMID:17586499
- GPR1: null, classical genetics, glucose medium PMID:15520229
- HAP1: reduction of function, classical genetics PMID:2182199
- MRPL1: null, systematic mutation set PMID:25721128
- HDA3: null, classical genetics PMID:22579291
- CTF19: reduction of function, classical genetics, fails to retain Rec8-containing cohesin at pericentromeres following anaphase I PMID:33157029
- SPT16: conditional, classical genetics, late in diauxic shift, post-log phase | permissive temperatu, deposition over 25S rDNA significantly reduced as measured by ChIP PMID:23689130; conditional, classical genetics, elevated temperature (37°C), levels of nuclear Ace2p in mother and daughter cells is lower at elevated temperature (symmetric cel PMID:32878900
- CDC55: null, classical genetics, increased degradation of GFP-Pho8 after rapamycin treatment PMID:32029270
- ASH1: null, classical genetics, significant decrease in Xrn1p levels in both rich and starvation conditions PMID:29465287
- DAL5: null, classical genetics PMID:17693598
- TFB5: null, systematic mutation set, reduced expression of Arg8m, a synthetic Arg8p adapted to the mitochondrial genetic code and integra PMID:32904421
- RIO2: overexpression, classical genetics PMID:24948609
- YCK1: null, classical genetics, 2.5-fold reduction relative to wildtype PMID:17588515
- STE20: null, classical genetics, SC-galactose, decreased in the expression of Aim14p after shifting to filamentous growth-inducing conditions PMID:33671669
- HAP2: reduction of function, classical genetics PMID:2182199; null, classical genetics, long-term YPD cultures in stationary phase, 5-15% relative to wild-type cells PMID:15948967
- POC4: null, classical genetics PMID:33742650
- CTL1: null, systematic mutation set, reduced expression of Arg8m, a synthetic Arg8p adapted to the mitochondrial genetic code and integra PMID:32904421
- ERF2: null, classical genetics, overall levels of Cpp1p are decreased by half relative to wt PMID:38159851
- PRC1: null, classical genetics PMID:17408619
- PEX5: null, systematic mutation set, reduced expression of Arg8m, a synthetic Arg8p adapted to the mitochondrial genetic code and integra PMID:32904421
- NOP7: conditional, systematic mutation set, permissive temperature (23°C) PMID:25721128
- PAC10: null, classical genetics PMID:16582437
- HEM1: unspecified, classical genetics PMID:323256
- POL5: conditional, systematic mutation set, permissive temperature (23°C) PMID:25721128

Child terms with annotated genes: protein/peptide accumulation: decreased (Calcofluor White) (1); protein/peptide accumulation: decreased (ethanol) (8); protein/peptide accumulation: decreased (methyl methanesulfonate) (34); protein/peptide accumulation: decreased (hydrogen peroxide) (11); protein/peptide accumulation: decreased (cycloheximide) (3); protein/peptide accumulation: decreased (2-hydroxypropanoic acid) (2); protein/peptide accumulation: decreased (glucitol) (1); protein/peptide accumulation: decreased (lithium chloride) (5); protein/peptide accumulation: decreased (glycerol) (1); protein/peptide accumulation: decreased (1,4-dithiothreitol) (1); protein/peptide accumulation: decreased ((S)-azetidine-2-carboxylic acid) (2); protein/peptide accumulation: decreased (nocodazole) (1); protein/peptide accumulation: decreased (sodium chloride) (3); protein/peptide accumulation: decreased (L-1,4-dithiothreitol) (1); protein/peptide accumulation: decreased (dimethyl diselenide) (2); protein/peptide accumulation: decreased (sirolimus) (2); protein/peptide accumulation: decreased (chlorpromazine) (1); protein/peptide accumulation: decreased (N-(3-oxododecanoyl)-L-homoserine lactone) (1); protein/peptide accumulation: decreased (oleic acid) (1); protein/peptide accumulation: decreased (patulin) (1); protein/peptide accumulation: decreased (bisphenol A) (1); protein/peptide accumulation: decreased (4-nitroquinoline N-oxide) (1); protein/peptide accumulation: decreased (amitrole) (1)
